Gene set: PMC2832126__F1
Species: Homo sapiens
Database: Harmonizome dataset PFOCR Pathway Figure Associations 2023
Description: The multi-stage autophagic process (Pathway Figure Optical Character Recognition, )
Study: PMC2832126
Link: https://pfocr.wikipathways.org/figures/PMC2832126__F1.html
Set type: pathway

Genes (12):
ATG5, ATG13, ATG12, ATG10, AMBRA1, BCL2, UVRAG, PDK1, PTEN, ATG3, RHEB, ATG7
